fatty acid biosynthetic process
Homo sapiens, miEAA, miRPathDB GO Biological process mature

microRNAs (2):
- hsa-miR-155-5p
- hsa-miR-3690
